# RNA polymerase II core promoter proximal region sequence-specific DNA binding (GO:0000978)

Organism: Danio rerio
Source: FishEnrichr library GO Molecular Function 2018
Set type: genes annotated to a Gene Ontology molecular function

Genes (298):
atf3, batf, batf3, bptf, ddit3, drl, fezf2, fosaa, fosab, fosb, fosl1a, fosl1b, fosl2, gata1a, gata1b, gata2a, gata2b, gata3, gata4, gata5, gata6, gb:ai877918, gb:am422109, gcfc2, gmeb1,
hoxa2b, hoxa3a, hoxb2a, hoxb3a, hoxc3a, hoxd3a, hsf1, hsf2, hsf4, hsf5, jdp2a, jdp2b, jun, junba, junbb, jund, june, kdm6a, kdm6al, kdm6ba, kdm6bb, LOC100001242, LOC100001832, LOC100148620, LOC100149352,
LOC100150619, LOC100329258, LOC100329723, LOC100330167, LOC100330321, LOC100332070, LOC100332458, LOC100332787, LOC100333012, LOC100333031, LOC100534765, LOC100534892, LOC100534908, LOC100535113, LOC100535286, LOC100535385, LOC100536030, LOC100536312, LOC100536348, LOC100536587, LOC100536609, LOC100536649, LOC100537032, LOC100537377, LOC100537400,
LOC100537431, LOC100537572, LOC100537584, LOC100537891, LOC100538179, LOC100538196, LOC101882607, LOC101882721, LOC101883087, LOC101883230, LOC101883642, LOC101883936, LOC101884482, LOC101884528, LOC101884850, LOC101885678, LOC101885996, LOC101886047, LOC101887036, LOC103909914, LOC103911588, LOC103911606, LOC108181150, LOC108183429, LOC108183430,
LOC108184006, LOC557537, LOC569391, LOC571865, LOC572670, med8, mef2aa, mef2ab, mef2b, mef2ca, mef2cb, mef2d, mespaa, mespab, mespba, mespbb, msgn1, myef2, myf5, myf6, myod1, myog, nfat5a, nfat5b, nfatc1,
nfatc2a, nfatc3a, nfatc3b, nfatc4, nfyc, npas4a, npas4b, nr4a1, nr4a2a, nr4a2b, nr4a3, nr6a1a, nr6a1b, nrf1, paxbp1, pdx1, pitx1, pitx2, pitx3, rfx1a, rfx1b, rfx2, rfx3, rfx4, rfx5,
rfx6, si:ch1073-127d16, si:ch211-110e21, si:ch211-130m23, si:ch211-153j24, si:ch211-161m3, si:ch211-162i8, si:ch211-210b2, si:ch211-212k5, si:ch211-222k6, si:ch211-223a21, si:ch211-226o13, si:ch211-235i11, si:ch211-241e1, si:ch211-276c2, si:ch211-59d15, si:ch73-144d13, si:ch73-221f6, si:ch73-266f23, si:ch73-299h12, si:ch73-302a13, si:ch73-367f21, si:ch73-386h18, si:ch73-40a17, si:dkey-111k8,
si:dkey-15h8, si:dkey-18a10, si:dkey-226l10, si:dkey-237m9, si:dkey-23i12, si:dkey-240n22, si:dkey-253d23, si:dkey-256i11, si:dkey-261j4, si:dkey-262g12, si:dkey-30f3, si:dkey-66i24, si:dkey-77f5, si:dkeyp-104f11, si:dkeyp-2e4, si:dkeyp-35e5, si:dkeyp-53d3, si:rp71-1h20, si:zfos-44a5, ssbp2b, ssbp3a, ssbp3b, ssbp4, tbp, tbpl1,
tbpl2, tbx5a, tcf12, tcf3a, tcf3b, wu:fe17e08, yy1a, yy1b, zbtb7b, zfhx3b, zfhx4, zgc:101130, zgc:110158, zgc:110821, zgc:112977, zgc:112998, zgc:113119, zgc:113209, zgc:113294, zgc:113295, zgc:113343, zgc:113348, zgc:136308, zgc:153116, zgc:162936,
zgc:162948, zgc:162958, zgc:162962, zgc:162972, zgc:163077, zgc:165515, zgc:171551, zgc:171673, zgc:171727, zgc:171901, zgc:172128, zgc:173624, zgc:173702, zgc:173705, zgc:173714, zgc:173726, zgc:174263, zgc:174310, zgc:174314, zgc:174315, zgc:174653, zgc:174696, zgc:174704, zgc:175284, zgc:193790,
zgc:194336, znf1002, znf1005, znf1008, znf1010, znf1040, znf1041, znf1043, znf1046, znf1053, znf1059, znf1061, znf1064, znf1066, znf1068, znf1069, znf1070, znf1072, znf1073, znf1077, znf1078, znf1079, znf1144, znf1147, znf1153,
znf1154, znf1157, znf1159, znf1160, znf1161, znf1162, znf1168, znf1169, znf1173, znf1177, znf1178, znf1179, znf1181, znf1184, znf1187, znf143b, znf16l, znf407, znf45l, znf569l, znf971, znf982, znf989
